PANC1005
Homo sapiens, Harmonizome dataset DepMap CRISPR Gene Dependency

Pancreatic Adenocarcinoma cell line (Cancer Dependency Map)

Link: https://depmap.org/portal/cell_line/ACH-000060
Set type: cell line
Association: gene-cell line associations by sensitivity of cell line to gene knockdown
Measurement: relative cell proliferation

Genes (467):
ZNF362, ASB13, CSMD2, EML1, ZNF514, DLGAP3, GJA4, LCE3D, ATP8B1, RAB3B, OPTN, PLEK2, TMEM61, LRRC74A, DIO1, COX8C, RTN4, ANKRD16, VRTN, PROX2, HEATR4, CDH1, MYBL1, GLIS1, KCNA3,
CYB5R5, TCERG1L, TRIM62, ZNF697, SPDYE4, HOPX, SLC16A8, RGS6, SYT6, SLC1A7, TPTE2, BCAR3, SYNDIG1L, OR51E2, LRGUK, ALDH6A1, PODN, FAAH2, NCF4, SCP2, SYT16, CNOT10, MRC1, PRAMEF12, SPINK2,
NMNAT3, PALS1, MAP3K2, ASGR1, AADACL3, ST3GAL6, KCNK16, OR10K2, DNASE1L3, PRXL2A, ADCK1, TM2D1, OR5K3, A3GALT2, KCNA2, MAVS, EML3, AXL, LDLRAD1, ITPRIPL1, LRMDA, OR5AC2, GJB4, SPPL3, TNKS2,
SOCS2, SPTB, PAPLN, RHOJ, CLDN8, FLVCR2, UNC5B, SKIDA1, CDCP2, ECRG4, SMIM14, MARCHF7, ZNF705B, FTHL17, LCE3B, FOXD3, RPL10L, CIMAP2, OR6Y1, ATP1B2, CREBBP, CIPC, NHSL3, KLHL1, LNP1,
IZUMO2, GNG2, ABHD8, TMEM51, KRT15, IL21R, GIMAP6, CMPK2, PATJ, PCDHGB7, CRABP1, HSPA12B, DMRTA2, PYY, GNB1, CD3G, CTRB2, SPOCK2, CACNG6, SULT1C2, OR4S1, TTC39A, ABCC2, ZFYVE9, TM2D2,
HGFAC, TMEM174, BMP3, TMED8, SCGB1A1, CACNG8, GJB5, NRM, PPEF2, ERICH4, CCDC69, GPX7, HTR7, MROH7, ACOX1, SLC17A5, ADISSP, MPST, CCNA1, NACC1, OR1K1, COX4I2, CCT8L2, ZYG11A, RTN1,
USP12, ZMIZ2, COL2A1, PLSCR3, SPINK6, ASPH, RALGDS, SOX15, GOT1L1, GRIK1, NFIA, ASPHD1, C1orf162, MEX3C, CTRB1, ACTN1, CRTAC1, SP6, RPL39L, TCL1B, HIPK1, CFAP61, BMP4, C1orf94, DNASE1L2,
NCALD, AGBL4, MTARC1, PRKAA2, PRR30, KCNJ4, FAM151A, RAP1A, PEX13, ALOX12B, ZG16B, ELAVL4, PFN2, MMP28, RCE1, CCDC134, PIP, METTL4, NFIC, RASSF7, JAKMIP2, TAL2, SMYD1, TP53BP2, IL37,
GALNT16, NUP210L, NTRK2, KRT40, USP24, ITGA2B, CPT2, KLHL3, SUSD4, BPIFB6, TTPA, UBE2L6, EHD3, ARHGAP29, SLC45A4, BEND3, SAT2, STX11, JPH2, RPUSD1, PARM1, TMC4, STAR, WASF2, CACNB2,
KDR, MZT2B, BSND, RDH12, IFITM2, SLC9A2, GPR137, ERCC6L, PDCL2, SLC22A12, LHFPL5, AVPI1, NUPR2, CCDC180, F11R, ZNF559, TEX101, SPTLC2, PLEKHA6, PLA2G12A, PHF11, KHSRP, GGTLC1, TREM1, ADH7,
LTBP2, ASH2L, OR51I1, YIPF1, GBP4, CBLN3, SLC30A5, KLF15, AMIGO2, PAK3, ZFP3, MCPH1, FOXN2, PARD6B, CDRT15L2, SLC22A16, SCAF8, TMEM26, ZNF668, USF1, TP53TG5, ABI3BP, EHBP1L1, TJP1, E2F1,
WFDC1, OR51A7, SLC25A45, CDC25B, AK1, MRGPRE, PCSK9, NMUR2, NUPR1, HSD3B1, TMCC1, F3, OR4D10, AKAP5, PSTPIP2, LILRA5, CH25H, SHROOM4, SH3D19, AKNAD1, PRKAA1, LIPI, HADHA, CRB3, NSUN3,
PHGDH, NAT14, GPRIN3, TMEM187, WDR93, ZSCAN20, VSIG4, BRDT, BCKDK, PHC2, TBATA, KRTAP9-8, ACOX3, ID1, ACOT11, ANGEL1, CNKSR2, IMPDH1, ASF1B, OR52A1, ZNF234, NUFIP2, NCDN, TNFRSF8, ACSL1,
RHOT1, TFEC, SLC17A8, BAG4, TCEAL3, OR2M2, CAPN1, CCHCR1, MMAB, TMED3, OR5AN1, CNOT11, ADAT1, MUCL3, FGD1, MALT1, ZNF444, TNNT3, DMRTB1, RIIAD1, PHIP, ZYG11B, PTGDR2, UGT3A2, PRDM2,
PF4, MAOB, DEFB124, CCDC166, DYM, JCAD, HNF4G, JOSD1, SREK1, TNFSF13, BCAR1, NOXRED1, SAMD4A, ADI1, CC2D1B, SLC22A25, CCNB3, NEUROG3, PRAMEF11, NMRK2, OR2C1, PCNX1, ADRA2B, EFCAB7, LASP1,
HOXB2, RASA4, PLD5, MDH1, EPHB1, CTSG, PTPN22, AMER3, OR2T8, B2M, CAMKV, HMGXB4, GJA5, CARD10, CRIPT, ZFYVE1, APOL1, AASDH, PAGE4, CCDC7, SLC4A1, COL4A6, ZNF546, PGCKA1, LPXN,
BCAN, ZNF148, CMIP, FCER2, GATM, LDHA, TEKT4, MAL, CLRN1, DPEP2, LIN7A, ETFBKMT, ACP3, GJB2, OR2B11, PDGFRA, MYH15, RASL11A, LMAN2, SFXN2, CHP2, SNX25, NTRK3, C1QL2, OR6N2,
TLR4, SPATA6, KRTAP17-1, NCF1, FAM167A, MUSTN1, STAC, TM2D3, IL10, FKBP9, UBE2V2, AFDN, AKT1S1, KRT35, CCSER2, LRRC8C, ARMC6, CEP68, KRT33B, DZIP3, SPIN3, CNKSR1, ZNF727, H3-5, TOGARAM2,
TGFB3, RBM47, DPF3, OLFML3, LCE3C, RHOG, TICAM1, CABIN1, PRDX3, FCAMR, ZBTB4, OOEP, DMC1, CREB3L3, RIMS1, PDS5A, ADAM30
